Gene set: CBC612 (RNF20)
Species: Homo sapiens
Database: Harmonizome dataset NURSA Protein Complexes
Set type: protein complex
Association: protein-protein complex associations by identification of protein in complex recovered using IP-MS
Measurement: protein complex by immuno-precipitation followed by mass spectrometry

Genes (175):
ACTG2, AKAP10, ANLN, ANXA7, API5, APLP2, ARFGAP3, ARFGEF1, ARFGEF2, ARHGEF2, ATXN10, BAG6, BHLHA9, C4B, CAND1, CAPG, CAPN1, CCT2, CCT3, CCT4, CCT5, CCT6A, CCT7, CCT8, CFL2,
CKAP5, CLASP1, CLASP2, CNOT1, CSE1L, CTNND1, CTTNBP2NL, CUL4A, DAB2, DCD, DCTN1, DDB1, DDX17, DDX3Y, DDX46, DIAPH1, DIAPH3, DNM2, DYM, EEF1A1, EHD1, EIF3F, EIF4A2, EIF4A3, EIF4G1,
ELOB, EPRS1, EXOC4, FAM114A2, FASN, FHL2, FKBP15, GAPDH, GATAD2B, GCN1, GTF2I, GTF3C2, GTF3C5, H4C1, HDAC1, HDAC2, HDLBP, HNRNPK, HNRNPLL, HNRNPU, HSP90AA1, HSP90AB1, HSP90B1, HSPA1B, HSPA1L,
HSPA2, HSPA4, HSPA5, HSPA6, HSPA8, HSPB1, HSPD1, HUWE1, IARS1, IPO7, IQGAP1, KIF11, LMNA, LRRC40, MAD1L1, MAGED2, MATR3, MOSPD2, MRE11, MSH6, MTREX, MX2, MYCBP, MYH11, MYH7,
MYH9, MYL6, NELFB, NIBAN2, NUDC, NUMA1, NUP93, OTUD4, OXSR1, PARP1, PCBP1, PCBP2, PCBP3, PDXDC1, PFKP, PHGDH, PPP2R1B, PPP4R1, PRDX1, PRPF19, PSMA5, PSMC6, PTBP1, PUF60, QARS,
RAD50, RAVER1, RFC2, RFC3, RIF1, RNF20, RNF40, RPA1, RPA2, RPLP0, RPS6KA4, RUFY1, SAMHD1, SEC24B, SMARCAD1, SMC1A, SMC2, SMC3, SMC4, SPAG5, SPR, STK25, STRN, SYMPK, TARDBP,
TLN1, TRIM21, TRIM28, TRIP13, TTC27, TUBA1C, TUBA3E, TUBB, TUBB2A, TUBB4B, TUBB6, UBA1, UBA52, UBE2K, UBE2S, UBE2Z, USO1, VARS1, VCL, VIM, WAPL, WRNIP1, XPO1, YWHAE, ZBTB11
